microRNA: hsa-miR-3612
Species: Homo sapiens
Database: DIANA-TarBase v9

Targets supported by HITS-CLIP (116):
ABCA8 ABCG2 ACOT9 ACTN4 ADAM10 ADGRL1 ADNP ADSL AQP4 ARRDC3 ATP1A1 ATP1A3 ATP2B3 B4GAT1 BCAS1 BLTP1 BPTF CBLN1 CBX6 CCDC88A CDH13 CERS2 CFL2 CP CREBBP
CSE1L CYFIP2 DAD1 DYNLL2 ENSG00000260272 ENSG00000284431 ENSG00000285505 FAT1 FAT2 FEM1B FHL1 FLOT1 GABRA3 GBF1 GDPD1 GFAP GLRA2 GPAT4 GRINA IDH3G KANSL2 LAMP1 MAGI1 MAP2 MAPK8IP2
MAST1 MICAL3 MT-CO2 MT-CO3 MYH11 NACAD NAV1 NCDN NDRG3 NIPBL NOVA1 NRXN1 NUMB OLFM1 OXR1 PAK1 PCDH19 PIGO PITPNM3 PLD3 PLXNA4 PRDM1 PSIP1 RBM26 RBM39
RCAN2 RIF1 RNF113A RPS5 RPS6KA3 RYR2 SESN3 SF3B2 SIAH1 SLC1A6 SLC25A6 SLC44A2 SLC60A1 SLCO3A1 SNAP91 SOBP SORL1 SSBP2 STMN4 SV2B SYN2 SYNCRIP SYNE2 SYNJ2 TBC1D24
TCF25 TCF4 TMED10 TNFRSF21 TUG1 UBAP1 UBE3A UBQLN1 UBR3 UNC79 UNC93B1 UPF1 USP54 VGF VSTM2A YWHAG
